InterPro Predicted Protein Domain Annotations
Organism: Homo sapiens
Source: Harmonizome
Protein domains predicted for gene products based on sequence similarity to known domain signatures

HMGCS1, HMGCS2 (Hydroxymethylglutaryl-coenzyme A synthase C-terminal domain)
FCHO2 (FCH domain only protein 2)
CAT (Catalase immune-responsive domain)
CREB3 (cAMP-responsive element-binding protein 3)
MRPL20 (Ribosomal protein L20)
TADA1 (Transcriptional coactivator Hfi1/Transcriptional adapter 1)
NPW (Neuropeptide W precursor)
TCEA1, TCEA2, TCEA3, TCEANC (Transcription elongation factor, TFIIS-related)
NARF, CIAO3 (Iron hydrogenase, large subunit, C-terminal)
TPX2 (TPX2, C-terminal domain)
PINLYP (Phospholipase A2 inhibitor)
AVPI1, TCIM (Arginine vasopressin-induced protein 1)
ISCU (NIF system FeS cluster assembly, NifU, N-terminal)
YIPF3 (YIP1 family member 3)
MARF1 (NYN domain, limkain-b1-type)
AMOT, AMOTL1, AMOTL2 (Angiomotin, C-terminal)
DGLUCY (Domain of unknown function DUF4392)
DAG1 (Alpha-dystroglycan domain 2)
MCC, USHBP1 (Usher syndrome type-1C protein-binding protein 1, PDZ domain)
TMEM61 (TMEM61 protein family)
KLC1, KLC2, KLC4 (Kinesin light chain repeat)
ACLY, CS (Citrate synthase-like, core)
DYNLRB1, DYNLRB2 (Dynein light chain, roadblock-type)
SLC28A1, SLC28A2, SLC28A3 (Nucleoside recognition Gate)
MRPL14, RPL23 (Ribosomal protein L14b/L23e)
GATB (Aspartyl/glutamyl-tRNA(Asn/Gln) amidotransferase, B subunit)
PAH, TH, TPH1, TPH2 (Aromatic amino acid hydroxylase)
CAD, CPS1 (Carbamoyl-phosphate synthase, small subunit)
SPMIP6 (Spermatid-specific manchette-related protein 1)
PPP1R1B (Dopamine/cAMP-regulated neuronal phosphoprotein)
